Organism: Homo sapiens
Source: Harmonizome
Protein domains predicted for gene products based on sequence similarity to known domain signatures

## Janus kinase and microtubule-interacting protein
Genes: JAKMIP1, JAKMIP2, JAKMIP3

## Transcription initiation factor IID, 18kDa subunit
Genes: SUPT3H, TAF13

## DNA helicase, ATP-dependent, RecQ type
Genes: BLM, RECQL, RECQL4, RECQL5, WRN

## Nucleolar GTP-binding protein 2
Genes: GNL2

## DNA helicase, UvrD-like, C-terminal
Genes: FBH1, TRANK1

## Protein-tyrosine phosphatase, low molecular weight, mammalian
Genes: ACP1

## Voltage gated sodium channel, alpha-8 subunit
Genes: SCN8A

## RNA polymerase Rpb1, domain 6
Genes: POLR2A

## Glutathione degradosome, DUG1
Genes: CNDP1, CNDP2

## Dolichol-phosphate mannosyltransferase subunit 3
Genes: DPM3

## Beta-glucosidase, GBA2 type, N-terminal
Genes: GBA2

## NADH:ubiquinone oxidoreductase, subunit 1/F420H2 oxidoreductase subunit H
Genes: MT-ND1

## Uncharacterised protein family UPF0066, conserved site
Genes: TRMO

## Glutamate receptor-interacting protein 2
Genes: GRIP2

## Prolyl-tRNA synthetase, class IIa, bacterial-type
Genes: PARS2

## Histone RNA hairpin-binding protein, RNA-binding domain
Genes: SLBP

## Frizzled-7
Genes: FZD7

## Ribosomal protein L18e/L15P
Genes: MRPL15, RPL18, RPL27A

## EF hand associated, type-2
Genes: RHOT1, RHOT2

## GrpE nucleotide exchange factor, coiled-coil
Genes: GRPEL1, GRPEL2

## SPARC-like protein 1
Genes: SPARCL1

## Sodium/potassium-transporting ATPase subunit beta, chordates
Genes: ATP1B1

## Nuclear factor related to kappa-B-binding protein
Genes: NFRKB

## DNA-directed RNA polymerase M, 15kDa subunit, conserved site
Genes: POLR2I, POLR3K, POLR1H

## Tyrosine-protein kinase, CSF-1/PDGF receptor family
Genes: CSF1R, FLT3, KIT, PDGFRA, PDGFRB

## Peptidase M24, methionine aminopeptidase
Genes: METAP1, METAP1D, METAP2

## Coiled-coil domain-containing protein 18/Cytoskeletal protein Sojo
Genes: CCDC18

## Peroxisome proliferator-activated receptor, alpha
Genes: PPARA

## Laminin IV
Genes: LAMB1, LAMB2, LAMB4

## Mediator complex, subunit Med30, metazoa
Genes: MED30


Collection: InterPro Predicted Protein Domain Annotations
